# TG(22:1(13Z)/18:3(9Z,12Z,15Z)/20:3n6)

Organism: Homo sapiens
Source: Harmonizome dataset HMDB Metabolites of Enzymes
Set type: metabolite
Association: protein-metabolite associations by manual literature curation
Measurement: association by literature curation

Genes (34):
APOA1, APOA4, APOA5, APOB, APOC3, APOE, CD36, CEL, CES1, CETP, CPT1A, CPT1B, CPT2, DGAT1, DGAT2, LIPA, LIPC, LIPE, LIPF, LIPG, LPL, MGLL, MOGAT1, MOGAT2, MOGAT3,
MTTP, P4HB, PLB1, PNLIP, PNLIPRP1, PNLIPRP2, PNPLA3, PNPLA4, SLC27A1

Link: http://www.hmdb.ca/metabolites/HMDB51804
